Organism: Homo sapiens
Source: Harmonizome dataset HuGE Navigator Gene-Phenotype Associations
Set type: phenotype
Association: gene-phenotype associations by automated GWAS curation
Measurement: genetic association by text-mining

Genes (28):
- ASXL1 (ASXL transcriptional regulator 1)
- BCOR (BCL6 corepressor)
- BCORL1 (BCL6 corepressor like 1)
- BRAF (B-Raf proto-oncogene, serine/threonine kinase)
- CBL (Cbl proto-oncogene)
- CSF1 (colony stimulating factor 1)
- DNMT3A (DNA methyltransferase 3 alpha)
- ETV6 (ETS variant transcription factor 6)
- EZH2 (enhancer of zeste 2 polycomb repressive complex 2 subunit)
- FLT3 (fms related receptor tyrosine kinase 3)
- GATA2 (GATA binding protein 2)
- IDH1 (isocitrate dehydrogenase (NADP(+)) 1)
- IDH2 (isocitrate dehydrogenase (NADP(+)) 2)
- JAK2 (Janus kinase 2)
- KRAS (KRas proto-oncogene, GTPase)
- NPM1 (nucleophosmin 1)
- NRAS (NRAS proto-oncogene, GTPase)
- PTPN11 (protein tyrosine phosphatase non-receptor type 11)
- RUNX1 (RUNX family transcription factor 1)
- SETBP1 (SET binding protein 1)
- SF3B1 (splicing factor 3b subunit 1)
- SRSF2 (serine and arginine rich splicing factor 2)
- TET1 (tet methylcytosine dioxygenase 1)
- TET2 (tet methylcytosine dioxygenase 2)
- TET3 (tet methylcytosine dioxygenase 3)
- TP53 (tumor protein p53)
- U2AF1 (U2 small nuclear RNA auxiliary factor 1)
- WT1 (WT1 transcription factor)

Set: Leukemia, Myelomonocytic, Chronic
